endocardium formation (GO:0060214)
Mus musculus, miEAA, GO Annotations indirect mature

microRNAs (2):
- mmu-miR-124-3p
- mmu-miR-181a-5p
